Organism: Homo sapiens
Source: ChEA3 tissue library, breast
Content: genes co-expressed with the factor in samples of this tissue

Co-expressed genes (300):
RPRD2, NHLRC2, LCOR, ZNF70, ACVR2B, FKBP1AP2, UBN2, STXBP4, MYO9A, KIAA1614, SFT2D2, ZNF462, INO80D, PHB1P2, HMGB4, ERCC4, INPP4A, CEP152, RBFOX3, USF3, PLEKHD1, FRG1HP, UVRAG, OPA3, PHC3,
AGO2, SLX4IP, PGBD4, RP13-580B18.2, PRDM15, EFR3B, RP11-191L9.5, TRIM72, ZNF506, DIP2C-AS1, CEP350, LCLAT1, DGKH, ALMS1, LRIG2, ASH1L, CTC-209L16.1, HCN4, C1orf94, ZNF652, KALRN, RPL7P25, YRDCP2, GPALPP1, RP11-224O19.5,
ZSWIM1, ZNF280B, ZNF527, GPLD1, GPATCH2, RPSAP24, MTHFD1P1, DCUN1D3, ZBTB37, OPRD1, PCNX2, SRGAP1, ARGFXP1, RABL2B, ZNF790, RASEF, AGO3, SUZ12P1, GPR61, DCAF13P3, RNF150, PAX6, C9orf85, AC005077.5, PTPRVP,
MTRNR2L8, PMS2CL, ANKS1B, REL, OR52A1, RP11-434C1.5, ZNF713, GABPB2, CTC-327F10.1, INKA2, LRRC37A, OSTCP8, SHPRH, RP4-810F7.1, MIPEPP1, KRTAP9-2, PHACTR4, RP11-144A16.5, ZNF16, GRK1, SCUBE1, RP4-753D5.3, TESPA1, RP11-88L20.1, MED15P7,
NOPCHAP1, TULP4, AF003529.2, STRC, CNKSR2, GK5, PRRC2C, FMR1, RP11-365D9.1, ZNF578, ZNF618, RP11-427E4.1, RNASEH2B, RP11-278L15.4, RPL23AP54, KMT2A, MGA, CCNB1IP1P1, CCDC149, MYCLP2, NUTM1, SPATA31C2, ZFP14, C5orf67, SNX27,
AC009014.3, SENP2, RPS12P15, ZP3, QRSL1P2, KRTAP10-10, OLIG3, COLEC12, PAK3, ATXN2, HNRNPA1P40, MTND2P20, TTLL5, TRIM38, FLYWCH1P1, MMS22L, RP11-278L15.3, ABC9-43961700F1.1, ARL5AP2, MTHFD2P4, AKR1D1P1, LLNLF-136C3.1, KRTAP9-3, RP11-615I2.3, KRT18P4,
RP5-1059H15.1, PRDM7, AC069154.4, BCDIN3D, GAMTP2, UBTFL9, AC007136.1, ANKS6, ESCO1, ZNF562, FEM1AP4, PRAMEF26, PRDX3P3, GSTT4, CEACAMP5, RP11-575G13.3, NEK4P2, AC073091.2, TAAR5, RP11-544H14.1, KCNK16, FRK, RP11-478B9.3, RP4-609E1.2, MAGEB5,
RP4-593A12.1, MED15P6, AC073150.6, MRPS33P3, MTHFD2P1, OR6C4, FAM153A, RPAP2, MTCYBP10, OTOG, RP11-118D22.3, ARID1B, IGHV2OR16-5, CTD-2343P13.1, B3GALT1, RP11-48O20.5, OR5B3, AC090505.5, RFPL3, TMEM97P2, RP4-614C10.1, RP11-21G20.4, GPR85, SOST, DKKL1,
EXOSC3P2, AL360294.1, MTRFR, RP11-12A20.4, AF121897.4, RP11-385M4.3, MYOG, RP11-158L12.2, TMEM273, RP11-295B17.6, RCC2P7, ELOA3P, GOLGA2P1, MIR9-1HG, TBC1D22A, ZNF100, HIVEP1, SULT1A1, CDK20, HOXB1, AC007908.1, PIAS2, CCL17, RP11-249C24.12, RP11-638O6.1,
FAM220BP, PRAMEF11, AKR1B1P6, AC004987.10, BCLAF1P1, RP11-359P18.5, TIGD1, TECTB, CA15P1, RP11-834C11.7, FAM76A, RP11-98L5.5, OR52B2, RP11-113I24.1, RP11-813B8.2, GPHA2, PPM1N, RP11-366M4.18, GGT3P, RP11-98P2.1, AL133247.3, ZNF19, PTGIR, GGTLC5P, MTND4P25,
RNFT2, HNRNPA1P69, RICTOR, ELOCP32, MTND4P21, SRGAP2B, ZNF571, RP11-758H6.1, CELF4, LINC02694, ZNF891, IGKV2OR2-1, SIGLEC11, XPNPEP3, STRCP1, ZNF154, RP11-841C19.4, REXO1L3P, CHD7, VPS13B, ETFBKMT, PUS7L, ZNF526, TOX4, RP11-505K9.3,
KLF8, REV3L, RNF115, MPV17L, USP37, CYP3A5, SCAI, IGHV3OR16-16, TET3, MTND5P23, EYA3, PCDHB1, KANSL1L, RP11-138A23.1, DNAJB3P, ZBTB20, KIAA1958, GGTLC4P, PHIP, WNT3, RP11-265D19.7, CTD-2315A10.2, ZNF483, MIPOL1, CCDC187

Transcription factor: POU2F1 (POU class 2 homeobox 1)
